Organism: Homo sapiens
Source: Harmonizome dataset CCLE Cell Line Gene CNV Profiles
Set type: cell line
Association: gene-cell line associations by copy number variation of gene across cell lines
Measurement: copy number variation by microarray

High copy number (710):
RASSF6, EPGN, CXCL3, ANKRD17, AFP, PPBP, EREG, BTC, LOC728040, AREG, AFM, COX18, PF4V1, ALB, CXCL5, CXCL2, PPBPP2, PF4, CXCL6, CXCL1, PARM1, CXCL8, DCK, RUFY3, GRSF1,
MOB1B, KGD4, SLC30A5, PIK3R1, CENPH, CCNB1, AMTN, UTP3, ENAM, JCHAIN, AMBN, SULT1E1, CSN2, CSN1S1, UGT2B4, STATH, HTN3, PRR27, HTN1, CSN1S2BP, SULT1B1, SMR3B, MUC7, CSN1S2AP, UGT2A1,
ODAM, CABS1, FDCSP, OPRPN, CSN3, UGT2A2, SMR3A, POU5F2, MIR2277, NR2F1-AS1, NR2F1, UGT2B11, UGT2A3, UGT2B7, LYSMD3, POLR3G, MBLAC2, ARRDC3, ARRDC3-AS1, CETN3, UBA6-DT, GNRHR, TMPRSS11A, UBA6, STAP1,
TMPRSS11GP, TMPRSS11D, SYT14P1, LOC550113, CAPZA3, PLCZ1, ARB2A, CD180, LOC441025, MIR9-2, TMEM161B-DT, TMEM161B, NUDT12, GIN1, PPIP5K2, SLCO4C1, SLCO6A1, CHD1, RGMB-AS1, LOC100289230, LNPEP, RIOK2, LIX1, ERAP1, PCSK1,
CAST, ERAP2, MTHFD2L, FER, GC, RAD17, TAF9, CCDC125, NPFFR2, TMPRSS11B, FTLP10, TMPRSS11BNL, GOT1L1, ADRB3, ELL2, FAM81B, GLRX, RHOBTB3, RFESD, GPR150, SPATA9, LINC01554, SLF1, KIAA0825, EPHA5-AS1,
EPHA5, CENPC, ENC1, ZNF703, RAB11FIP1, BRF2, ADGRA2, PLPBP, LOC728024, ERLIN2, MIR4804, ZNF366, TNPO1, SCARNA18, MIR4803, MIR3977, TMEM167A, MAP1B, XRCC4, PTCD2, PLEKHA5, MRPS27, HAPLN1, ABCA1, VCAN,
CCDC179, SVIP, GAS2, KCNU1, EPB41L4A-AS2, EPB41L4A-AS1, SNORA13, NREP-AS1, PMCHL2, ADGRV1, BDP1, CARTPT, UGT2B15, MIR4280, CCNH, RASA1, COX7C, SNORD138, CRHBP, AGGF1, ZBED3, SNORA47, NSA2, GFM2, REEP5,
DCP2, SRP19, S100Z, NCRUPAR, F2R, GCNT4, F2RL2, APC, NBPF22P, MACIR, POC5, RAB9BP1, MIR3660, MIR9-2HG, POLK, HMGCR, ST8SIA4, FAM174A, LOC100133050, PAM, TSSK1B, YTHDC2, ADAMTS3, TMPRSS11E, RGMB,
NIFK-AS1, NIFK, TSN, MIR583, SLC25A46, TSLP, LINC01023, FAM169A, MARVELD2, TMPRSS11F, CDK7, F2RL1, ARSK, RPS23, ACOT12, BTF3, FOXD1, ATP6AP1L, EPB41L4A, ALPK2, ZNF532, OACYLP, SERPINB7, MCCC2, CMYA5,
TENT2, JMY, HOMER1, ZCCHC9, MTX3, ANKRD34B, ZFYVE16, FAM151B, ZBED3-AS1, THBS4, OTP, LOC644936, WDR41, TBCA, CRSP8P, PDE8B, SERINC5, EDIL3, ANKRD31, PIK3C2G, DHFR, MTRNR2L2, RASGRF2, MEF2C, RNU6-16P,
MSH3, KCNN2, CERT1, TECRL, TMEM232, LOC643542, WDR36, FEM1C, TMED7-TICAM2, TMED7, TICAM2, MALT1, STARD4, PJA2, MAN2A1, LOC100289673, UTP15, ANKRA2, MCTP1, ARSB, SKIC3, ARHGEF28, TMEM174, TMEM171, PMAIP1,
STARD4-AS1, LMAN1, NREP, CPLX4, SERPINB5, RAX, GRP, SEC11C, SERPINB12, SERPINB13, SERPINB4, CDH20, CCBE1, VPS4B, RNF152, KDSR, ZCCHC2, TNFRSF11A, PHLPP1, RELCH, SERPINB11, MC4R, ATG10, SCAMP1, BHMT2,
MIR5003, BHMT, LHFPL2, IQGAP2, ARL14EPL, CDO1, ATG12, DMGDH, PGGT1B, CCDC112, P4HA3, FCHO2, LUZP2, AP3B1, EFNA5, FBXL17, SPZ1, KIAA1217, CAMK4, FAM133DP, ZNF474, SRFBP1, FTMT, DTWD2, HSD17B4,
FAM170A, TNFAIP8, PRR16, ADGRE3, BCL2, LOC100506393, LVRN, SEMA6A, PIGN, SSBP2, SERPINB3, METTL15, ACTR3BP2, MCC, LINC00992, ODAPH, MIR610, BDNF, KIF18A, DMXL1, LOX, AP3S1, MUC15, ZNF365, SNCAIP-AS3,
PPIC, LOC100505841, PRDM6, SNCAIP, SNX24, LIN7C, CCDC34, LGR4, BDNF-AS, SLC5A12, HEXB, MIR548AV, GRAMD2B, ANO3, CKMT2, CKMT2-AS1, LOC401134, MAST4, CEP120, CSNK1G3, SNX2, FIBIN, BBOX1, UGT2B28, YTHDC1,
GUSBP15, ADGRL3, PATJ, ZNF608, SMA4, GTF2H2B, SERF1A, SMN1, SMN2, SERF1B, THOC3, COMMD10, FSHB, KCNA4, OCLN, ARL14EP, SERPINB8, LINC00305, HMSD, SERPINB10, SERPINB2, LOC400654, LOC284294, MIR5579, MIR708,
CDH19, CDH7, MPPED2, SLC4A4, EIF3M, DCDC1, TRIM36, CFAP418-AS1, RCN1, PAX6, IMMP1L, WT1-AS, DNAJC24, ELP4, SERHL2, PAX6-AS1, WT1, CCDC73, PRRG4, OR2T11, OR2T5, OR2L1P, OR2L5, OR2AK2, SLCO1B3,
TENM4, SERHL, OR2L3, OR2L2, OR2T4, OR2M1P, OR2T12, OR2T33, OR2M7, OR14C36, OR2M4, OR2M3, OR2M2, OR2M5, GTF2H2, LOC647859, OR14A16, OR11L1, OR2W3, OR1C1, TRIM58, OR13G1, OR6F1, QSER1, GOLT1B,
RECQL, SPX, FMN2, RPS7P5, NARS2, OR2T6, LMO2, OR2G6, OR2L8, OR2T8, INPPL1, PHOX2A, FOLR2, FOLR3, FOLR1, OR2T10, OR2T1, C11orf91, CD59, DEPDC7, PYROXD1, OR2T3, CTAGE6, SLCO1B7, UQCRB,
OR52N5, SLCO1B1, CLPB, LINC01139, LAMTOR1, ANAPC15, FBXO3, CSTF3-DT, IAPP, LDHB, GYS2, NAIP, NAT10, KIAA1549L, OR2L13, SLCO1A2, LRTOMT, MIR3165, CHRM3, KCNJ8, PDE3A, SLCO1C1, MORC4, LINC00294, TCP11L1,
CAPRIN1, CSTF3, CAT, RRP7A, ABTB2, PLXDC2, ABCC9, CMAS, TCAF1, ELF5, HIPK3, RNF121, IL18BP, NUMA1, GAB2, ST8SIA1, UGT2B17, RPP38-DT, RPP38, LOC100129216, ECHDC3, USP6NL, EHF, KLRC2, PPIAP30,
PTF1A, MSRB2, ACBD7, OLAH, DEFB108B, LINC00710, SFTA1P, LOC283070, MINDY3, CAMK1D, MIR4480, CELF2-AS2, UPF2, MCM10, PHYH, UCMA, LOC100133315, LINC00700, EBLN1, LOC100130992, FAM171A1, NMT2, LOC154761, LOC100499489, SPAG6,
ARMC3, FAM86C1P, NUDT5, DNAJC1, MIR4675, PROSER2, PROSER2-AS1, ITGA8, CCDC3, CELF2, MIR1265, LOC646736, MIR1915HG, MIR1915, SKIDA1, CDNF, SUV39H2, HSPA14, OPTN, CUBN, MIR4439, COMMD3, H3P6, ETNK1, NYAP2,
KLF6, MIR1343, APIP, ANXA3, OTUD1, CDC42EP4, PRPF18, BEND7, C2CD5, CPSF4L, MTNAP1, TUBB8, CDC123, ARL5B, NSUN6, NEBL-AS1, RSU1, SEPHS1, APOH, LINC01094, BMI1, COMMD3-BMI1, ZNF750, ST8SIA6-AS1, TRDMT1,
EED, DCLRE1C, COG1, SSTR2, FAM107B, PDHX, C10orf67, LINC00200, VCF1, PITRM1-AS1, MIR4524B, MIR4524A, ABCA6, PITRM1, RAF1, MIR548AL, CCDC7, SLC39A12-AS1, SLC39A12, NEBL, HACD1, CCDC89, CREBZF, TMEM126B, TMEM126A,
TMEM135, OR2T2, CCDC90B, SFMBT2, APBB1IP, FAM238B, FAM238A, PDSS1, CCDC83, FN3K, GAD2, NARF, MGC16275, RPL38, FRMD4A, FAM20A, ABCA9, GREM2, CYBC1, ABCA10, VIM, PSMD12, HIKESHI, PRKAR1A, ABCA8,
WIPI1, MIR635, SLC16A6, ARSG, MIR5699, DIP2C-AS1, WDR37, IDI2-AS1, IDI1, GTPBP4, IDI2, WDR45B, MLLT10, PRSS23, AXIN2, ITIH5, MIR634, FZD4, LOC100506368, OR7E2P, FN3KRP, ITIH2, KIN, ATP5F1C, TAF3,
GATA3-AS1, GATA3, PRKCQ-AS1, PRCP, CACNB2, RAB38, PRKCQ, LOC440461, PCF11, ANKRD42, MIR603, SNORA70E, DDIAS, RAB30-DT, MIR4300, LOC400620, GPRC5C, CD300A, KIF19, BTBD17, GPR142, CD300LB, MYO3A, DNAI2, PICALM,
GPR158-AS1, TTYH2, LINC00701, ADARB2-AS1, ST8SIA6, TBCD, HELZ, GRM5-AS1, FRAS1, PFKP

Low copy number (1427):
CHRNA7, APOC3, IL20RA, SUN2, PLXND1, MLC1, NRG2, GTPBP1, KATNAL1, GPR156, ALK, RNF24, DNAL4, COL13A1, ATRN, SPTBN5, MYO16, IFNA17, RASSF1, TUSC2, HYAL2, ZMYND10, NPRL2, HYAL1, CYB561D2,
TMEM115, CACNA2D2, STK35, PLCE1, TMEM131L, INKA2, SCUBE1, CDH12, MIR548I4, PARD3B, SDC1, IDH3G, PLXNB3, TRIO, EID3, TXNRD1, SYT16, SRPK3, LINC00904, PRKCE, BET1L, CIMAP1A, RIC8A, SIRT3, NCOA7,
IFNA14, LAMA2, LIMCH1, LASP1, HPCAL1, TNFRSF19, SORL1, HCG22, IFNA22P, ABCA5, MYH9, IGSF9B, CHN2, FAM161A, CCT4, SNORD92, SNORD53, WDR43, ZBTB20, LRCH2, NRXN1, ALDH7A1, MIR5192, CLIP4, SNORA70B,
AHSA2P, TRMT61B, PCARE, SPDYA, LOC100505716, PDCD11, CALHM2, CALHM1, PPP1CB, ZMIZ1, POLE, SYTL5, CFAP36, SNRPG, TGFA, CLEC4F, FIGLA, SNRNP27, ANKRD53, VAX2, CD207, OR7E91P, TEX261, TIMCC, MPHOSPH10,
NFU1, PAIP2B, GKN2, BMP10, LOC100133920, LGALSL, RAB1A, MIR4434, SLC1A4, LOC339807, B3GNT2, TMEM17, MIR3126, LOC644838, ETAA1, C1D, MEIS1-AS3, C2orf42, FBXO48, TIA1, ZNF638, XPO1, DEMA1, LOC339803, SANBR,
PEX13, CYP26B1, PLB1, CTNND2, FOSL2, PLA2G4F, SI, PPP4R3B, MIR217, MIR216B, MIR216A, MIR3682, PCBP1-AS1, PCBP1, LINC01816, PCYOX1, MXD1, ASPRV1, ATP6V1B1, NAGK, GMCL1, SERTAD2, SNORA36C, LOC400958, CEP68,
ANTXR1, PNO1, CYFIP2, UNC5C, MIR4778, PLEK, CNRIP1, APLF, REL-DT, REL, PAPOLG, PUS10, SNX17, EIF2B4, GTF3C2-AS1, ZNF513, TRIM54, KRTCAP3, FNDC4, MPV17, NRBP1, GCKR, SLC30A3, IFT172, UCN,
DNAJC5G, GTF3C2, FTH1P3, PPM1G, EMILIN1, KHK, PRR30, PREB, ABHD1, SLC5A6, OST4, CGREF1, TCF23, SPATA31H1, CIB4, CIMIP2C, ATRAID, BCL11A, MIR4432, CDKN2A-AS1, LOC90784, UGP2, PTPRG, INTS3, PNPT1,
PRORSD1P, GPR75, RPL23AP32, AFTPH, SLC6A18, RPS27A, GFPT1, CLHC1, YPEL5, SLC6A19, LOC100132215, OTX1, AAK1, MDH1, PELI1, ACTR2, FANCL, RUVBL1, SRPRB, C3orf36, RAB7A, LOC653712, SEC61A1, ACAD9, RPN1,
LINC01565, MCM2, TPRA1, PPP3R1, DNAAF10, MIR4457, CLPTM1L, USP34, GPN1, CCDC121, SLC4A1AP, SUPT7L, CENPA, MRPL33, AGBL5, TMEM214, MAPRE3, CHEK2P2, NBPF4, HADHB, SELENOI, COMMD1, KCMF1, MAT2A, LOC100630918,
GGCX, SLC6A3, EFEMP1, KCNK3, BABAM2-AS1, ERLEC1, CCDC88A, ANXA4, GKN1, DYSF, MTIF2, DBIL5P2, CFAP92, SNORD123, SNHG18, TAS2R1, GP9, RAB43, DNAJB8-AS1, DNAJB8, LOC90246, GATA2, CDV3, ABTB1, PODXL2,
TF, BFSP2, KBTBD12, CNBP, ISY1, ISY1-RAB43, RYK, AMOTL2, ANAPC13, MIR4788, KY, CEP63, MEIS1, SLC35F6, HOXD4, HOXD1, HOXD3, MIR10B, HAGLR, FKBP7, LINC01116, MIR1246, HNRNPA3, MIR4635, GAREM2,
HADHA, ADGRF3, MIR1258, MSL2, MIR4779, SNORD94, TGOLN2, VPS54, LOC284950, PTCD3, POLR1A, CAPG, VAMP5, VAMP8, SH2D6, TMEM150A, C2orf68, RNF181, USP39, ATOH8, SFTPB, GNLY, CHMP3, KDM3A, CD8A,
ASB3, ANAPC1P1, CWC22, SDHAP3, SLC12A7, RBKS, MIR4263, CHAC2, ARHGAP25, EHBP1, VRK2, RHO, H1-8, EFCC1, NUP210P1, CCT5, MARCHF6, HMCES, COPG1, TXNRD3, CMBL, ANKRD33B, SLC35G2, NCK1, LCLAT1,
DPYSL5, NEUROD1, SNORA7B, MBD4, MCEE, IFT122, MTX2, PJVK, HOXD8, HOXD9, HOXD-AS2, HOXD12, HOXD10, HOXD11, TTN-AS1, IFT70A, RBM45, IFT70B, MIR3128, NFE2L2, LOC100506688, NKD2, DNAJC10, FRZB, NUP35,
DRC1, CENPO, PTRHD1, HTR7P1, TOGARAM2, EXOC6B, PPP2R3A, PDK1, ELMOD3, IMMT, ST3GAL5, GPR75-ASB3, UBE2E3, MIR548I1, MRPL36, PSME4, LAMB3, LINC00309, KLF15, MIR4437, SCRN3, CIRSR, SP9, LINC01305, OTOF,
H1-10-AS1, H1-10, C3orf22, CHST13, ROPN1L, SLCO2A1, EVX2, HOXD13, ZNF512, IRX2-DT, PLEKHA3, PRKRA, CDKN2A, AGPS, DLX2, ACKR4, UBA5, NPHP3, METTL8, DCAF17, SLC25A12, DYNC1I2, RAPGEF4-AS1, CCDC85A, MRPL35,
PFN4, TP53I3, FKBP1B, SF3B6, ITSN2, RETSAT, RNF103, CD8B, MIR4277, LOC1720, LOC728613, NDUFS6, EXOC3-AS1, GORASP2, GAD1, SLC9A3-OT1, MIR4456, EXOC3, SLC9A3, LOC145837, RPLP1, GOLGA6L6, KIF23, GOLGA8CP, LPCAT1,
MUC13, ALDH1L1-AS1, CHRNA1, PLXNA1, TOPBP1, ATPSCKMT, UROC1, DAP, ZXDC, CFAP100, CDCA7, LNPK, WIPF1, EHD3, LBH, IRX2, RPL32P3, MIR4636, TTN, PDE11A, MTRR, FASTKD3, LOC100130691, RAB10, KIF3C,
ACSL3, C15orf61, IQCH-AS1, SKOR1, CALML4, CLN6, RAB11A, TERT, DNAJC13, FEM1B, CEBPZ, SULT6B1, CEBPZOS, WDCP, MFSD2B, FEZ2, LOC100288911, MAP3K20-AS1, FAM86JP, EFCAB12, RIN3, FAM228A, TRH, TMCC1-DT, ANP32A-IT1,
MIR4312, SPESP1, IRX4, ITPRID2, LINC01124, SP5, ASTE1, HEBP1, PDCD6, AHRR, ALG1L1P, RTN4, MIR5092, SNX4, HEG1, OSBPL11, ROPN1B, ALDH1L1-AS2, SLC41A3, CYP2E1, NLRC4, YIPF4, SPAST, ATF2, SLC30A6,
DPY30, MIR933, ATP5MC3, CHN1, OLA1, GPR155, NBEAP1, MIR1301, CHCHD6, UBE2QL1, LINC01018, MED10, ADCY3, MGLL, PROKR1, SRD5A2, LCTL, IGDCC3, SNAPC5, SNORD16, RPL4, SNORD18A, SNORD18C, SNORD18B, RNASEH1,
ADI1, TRAPPC12, RNASEH1-DT, SCARNA14, IGDCC4, TIPIN, PARP16, GCLC, MIR4511, DENND4A, CFAP210, PHOSPHO2, PPIG, KLHL23, SSB, METTL5, UBR3, CFAP90, DTNB, NCKAP1, AAGAB, NCOA1, LRRC14B, DLX1, MAP2K5,
IQCH, TCF7L1, MIR4311, ACP3, MIR5002, EWSAT1, GLCE, COX7A2L, CYP1B1, LOC375196, MTA3, HAAO, OXER1, TMEM178A, PRKD3, QPCT, GPATCH11, EIF2AK2, LINC01193, LOC646214, MAP3K20, FAM228B, PPP1R1C, LHCGR, STON1,
FOXN2, PPP1R21, PIK3R4, COL6A4P2, MOB4, MARS2, RFTN2, CLPX, CILP, ZNF148, UMPS, ALDH1L1, DUSP19, SP3, MIR4458, ITGA4, CCDC14, ROPN1, DNAJC27, POMC, SRD5A1, LINC02145, TENT4A, EEFSEC, LINC01126,
ZFP36L2, LINC01122, SPRED2, NR2E3, SMAD6, RPS7, DIS3L, DPP8, SLC24A1, TMCC1, CERS6-AS1, SPC25, DHRS9, KLHL41, BBS5, FASTKD1, PHOSPHO2-KLHL23, PDCD7, ASXL2, LOC728819, ORMDL1, ASNSD1, DYNC2LI1, MSTN, PMS1,
SLC40A1, MIR5704, METAP1D, PLEKHG4B, HIBCH, INPP1, NPHP3-AS1, CORO2B, KCNG3, LOC388942, LINC02898, PKDCC, CDKL4, HNRNPLL, THUMPD2, C2orf66, GTF3C3, LOC100130452, NDUFAF7, MIR4278, VIT, COL3A1, MIR3606, MIR1245A, MIR1245B,
DIRC1, ITGA6, NEMP2, MIR3129, COL5A2, MFSD6, HERC2P3, ANP32A, COL6A6, SNORA58, HSPD1, HSPE1-MOB4, HSPE1, COQ10B, SF3B1, ITGB5, SLC12A8, CMIP, LRRTM1, TSLIG3A, FARP1, CERKL, UBAP1L, KBTBD13, SPG21,
ANKDD1A, RASL12, SLC51B, NSUN2, MYLK-AS1, LARP6, THAP10, WDPCP, SCN7A, EEF1DP3, COLEC11, INTS14, B3GALT1, G6PC2, RDH14, LINC01020, HS1BP3, ANKAR, SLC3A1, PPM1B, SIX3, LINC01121, SIX2, ABCG5, AKAP19,
TMEM247, ADPGK-AS1, LINC01118, ATP6V1E2, CRIPT, RHOQ, PIGF, MIR629, TLE3, MCFD2, HAT1, PPIB, SNX22, GEMIN6, SAXO2, MORN2, DHX57, CDC42EP3, SRSF7, CCDC150, ITGA11, STRN, CYBRD1, UBXN2A, PAQR5,
IRX1, NABP1, NAB1, LINC00593, DMRTA1, KRCC1, BASP1-AS1, NUDT16, LOC339874, NUDT16L2P, CALM2, ATP2C1, MRPL3, SENP8, MATN3, CXADRP2, MYADML, LINC00954, TTC32, ZWILCH, HACD3, PIF1, PLEKHO2, BIRC6, HSPBAP1,
SLC49A4, LOC100129550, EFR3B, DNMT3A, ZNF622, TTC21B-AS1, LOC100506124, TTC21B, MTFMT, CD86, GOLGB1, IQCB1, CT62, GEN1, RHOB, RAD51AP2, MSGN1, CAPN14, LOC442132, MEGF11, MAP2K1, NT5C1B, NT5C1B-RDH14, MEX3B, HEATR5B,
OSGEPL1, PREPL, LRPPRC, CHRNA5, LINC01119, CHRNA3, CHRNB4, HIGD2B, MIR630, GOLGA6B, BBS4, PIAS1, STARD5, TMC3, LRRC49, MIR549A, CFAP161, ARHGEF33, BASP1, HCN4, LINC01019, SDHA, CCDC127, CIAO2A, SNX1,
STPG4, TLK1, LOC285074, MSH6, FBXO11, LAPTM4A, BOLL, MIR4765, ADD2, SPTBN1, LOC100271832, NOX5, MIR4458HG, MIR1272, RBPMS2, STK17B, PARP14, DTX3L, PARP15, MIR198, LRRC58, ILDR1, RABL3, NDUFB4, HGD,
SLC15A2, STXBP5L, EAF2, SMC6, WDR75, MYLK, XDH, EFL1, OSR1, MIR4757, MIR4774, NOSTRIN, LOC100130744, CCDC141, HYKK, ABCG8, PLEKHH2, ADPGK, PSMA4, SOCS5, SMAD3, HEXA-AS1, HEXA, STAG1, OTULINL,
TMEM202, GRAMD2A, CEMIP, ATL2, USP3, INMT, AQP1, LOC401177, ATAD2B, MYO1B, RAPGEF4, EPCAM, MIR559, CEP72, GALNT3, PCLAF, BCL2A1, ST20-AS1, MIEN1, MIR4728, TCAP, PNMT, STARD3, ZFAND6, PGAP3,
ICE1, OAZ2, KPNA1, WDR5B, FAM162A, MIX23, CSTA, CASR, ARGFX, VSNL1, HCLS1, C2CD4A, PDIA5, MIR4637, ANKH, CTSH, MORF4L1, ADAMTS7, MIR548AD, LINC01239, PCGEM1, ACAD11, REC114, NPHP3-ACAD11, INSYN1,
CD276, IL16, TLNRD1, MESD, MIR4514, ABHD17C, DAPK2, APOB, GDF7, SOS1, LOC728730, FBXL22, USP3-AS1, INMT-MINDY4, MINDY4, GCG, FAP, GCA, DPP4, GLS, TBC1D21, IREB2, C2CD4B, ANKRD44, NEUROD2,
PPP1R1B, RASGRF1, ST20, LINC00927, LOC283731, ISLR2, ISLR, STRA6, PARP9, ADCY5, RAB6B, PUM2, STOML1, MYCN, MYCNOS, SLC39A10, UACA, DNAJC27-AS1, GPR179, MRPL45, OTULIN, GOLGA6A, GRB7, APH1B, SPMAP1,
MIR4727, SNORA21, CWC25, PIP4K2B, CDH4, NPTN, DNAH5, CELF6, PKM, CYRIA, LACTB, LDAH, IFIH1, NEO1, LOXL1-AS1, STAT4, VPS13C, KCNK12, ERMN, CSNK1G1, TRIP4, EML6, ACVR1, MIR184, ANKRD34C,
FAH, LOXL1, SNORA70F, LOC285692, SATB2-AS1, FSTL1, POLQ, ANKRD36BP2, SLC38A11, SOCS7, MIR4734, MIR4726, PCGF2, MLLT6, EPOP, CISD3, PSMB3, LOC646938, RAB8B, CA12, ADAMTS16, RPL23, LOC645949, PRDM9, PARP6,
RPS27L, TPM1, EML4, MAP4K3, CAVIN2, GALM, FAM219B, MPI, PSMD14, TMEFF2, REEP1, SCN3A, SCN2A, LOC729739, CYP11A1, ACVR1C, CYTIP, UPP2, MTHFS, ST20-MTHFS, GRB14, ALLC, MINAR1, MIR31HG, SATB2,
LOC100507140, MAIP1, GTF2E1, TMEM108, ZPBP2, CDK12, CARF, WDR12, GALNT14, KCNS3, CYS1, KLF11, EDC3, CYP1A1, CLK3, SEMA7A, OSBPL6, MGC15885, MIR103B2, MIR103A2, MIR190A, PANK2, CAPN13, IKZF3, SCAMP2,
LOC100506274, TTC7A, MIR4313, CIMAP1C, DNM1P35, WDSUB1, NEIL1, MIR631, MAN2C1, GOLGA6D, GOLGA6C, COMMD4, SNX33, CSPG4, IMP3, SNUPN, COBLL1, IP6K3, GFRA4, MIR628, PIGB, COX5A, RPP25, PPCDC, SCN1A,
CFLAR-AS1, BZW1, WDR35, CDH9, MSH2, HECW2, MIR4436A, GALNT5, BABAM2, TMED3, GSDMB, STK39, AOX1, STAC2, CACNB1, RPL19, ARL5C, TYW5, PLXDC1, FBXO47, LRRC37A11P, FAM117B, PMCHL1, MIR4261, RRM2,
GRHL1, TEX55, ICA1L, ARID3B, UBL7, UBL7-DT, HYCC2, BRD9, FOXB1, CPSF3, ITGB1BP1, IAH1, SPEF1, CENPB, LMAN1L, ULK3, CPLX3, MIR4513, CSK, ZBTB11-AS1, LRP2, PDCL3P4, PCNP, ARB2BP, TRMT10C,
ZBTB11, POLR2M, SRBD1, EPAS1, CFLAR, PRMT2IP, FBXO22-AS1, FBXO22, MIR4785, UBE2Q2, PTPN9, SLC4A10, RSL24D1, ADAM33, PIERCE2, RAB27A, PYGO1, CDC25B, TBR1, DDX1, ORC2, SCAMP5, LOC340107, NDUFB3, NR1I2, LOC440434,
AP5S1, FSHR, MYT1L-AS1, CCDC148-AS1, CCDC33, PRTG, CD28, CFAP91, TTC27, MIR550A1, MIR550B1, COX17, ORMDL3, ZNRF2, DKFZP586I1420, UPK1B, B4GALT4, GRASLND, PRR15, CYP1A2, CRHR2, GARS1, LOC401320, GGCT, KCTD18,
C2orf69, SGO2, LASP1NB, LOC100131347, BCYRN1, NRG4, RMDN2, GCNT3, KIDINS220, ID2, RCN2, XIRP2, CD302, ADISSP, ADAM17, SRCIN1, TSPAN3, CEP97, RPL24, PXDN, CASP10, FIGN, ZBED2, MARCHF7, SIN3A,
MIR3125, IDH3A, SPATS2L, LOC100506474, SIGLEC1, CCPG1, DNAAF4, NECTIN3-AS1, HACD2, NIF3L1, CLK1, PPIL3, LOC645752, CCDC80, SLC35A5, AOX2P, CD200R1L, CRABP1, ITGB6, MED1, ACSBG1, DNAJA4, SKIC8, IGFBP4, ZNF280D,
CRYGB, CRYGC, CRYGD, LOC729506, DUSP14, OR5H2, C17orf78, OR5H6, CTLA4, TAGLN3, MIR567, C3orf52, SLC9C1, GCSAM, TMPRSS7, KRT26, KRT27, KRT25, CSF3, POPDC2, LRRC3C, GSDMA, FKBP14, MTURN, IMPG2,
PSMD3, PLA1A, GJD3, KRT222, SMARCE1, MIR550A3, PKP4, TYRO3P, ETFA, SEC22A, HSP90AB4P, MIR4262, NTSR2, NEK11, CD200R1, IGSF11-AS1, FAM81A, SENP7, BNIP2, GSK3B, OR5K4, OR5K1, CLDND1, GPR15, OR5K2,
PLEKHM3, NELL1, ST3GAL6-AS1, ST3GAL6, LINC00926, ARHGAP23, HSPA12B, LINC00597, NOD1, ARIH1, HMG20A, LINC01205, LINC00488, C3orf85, DPPA2, DPPA4, IDH1-AS1, IDH1, KCNH7, AQP9, NECTIN3, DNAAF4-CCPG1, LOC253044, LINC00570, YWHAEP7,
TNS4, CCR7, ICOS, DDX52, CRYGA, HNF1B, CYP20A1, PLCXD2, ABHD10, GTPBP8, RMP64, PLEKHA8, NXPE3, LINC00486, CD80, TMEM39A, TIMMDC1, POGLUT1, ADPRH, TMEM237, ZSWIM2, PLA2R1, RSAD2, CMPK2, DPY19L2P3,
ZNRF2P2, CAD, CPOX, ABCB11, MIR561, SLTM, SCN9A, TNS2, GTF2A2, MBOAT2, OR5K3, CCNYL1, MIR4775, FZD5, METTL21A, NR1D1, ACP1, LHX1, GAP43, CASP8, CD96, WIPF3, CDC50CP, RPE, TRIB2,
ODC1, SNORA80B, SEMA5B, SH2D7, LOC200726, LOC91450, ADAM23, TBC1D2B, NF1P2, LOC729911, PDIA6, LINGO1, KCNF1, SEMA5A, E2F6, FBXL20, TMEM18, LINC01115, CIMIP6, RFX7, DRD3, ZNF80, QTRT2, SYNRG, LOC145783,
PHLDB2, KRT24, STRADB, TFPI, THRA, MED24, CDC6, MINDY2, TSPYL6, RARA, TOP2A, TFG, LEO1, SCRN1, RNF144A, MIR2909, TIPE3, LPIN1, BTLA, YWHAQ, MIR4713, TRAK2, AP4E1, DCAF13P3, GULP1,
MIR4796

Gene list: HCC1500
disease: primary ductal carcinoma (Cell Line Ontology, CLO_0003639)
